Dendroaspis polylepis polylepis: curated Gene Ontology annotations
Source: UniProt-GOA
Evidence codes: EXP inferred from experiment; IDA direct assay; ISS sequence or structural similarity

venom-mediated inhibition of calcium channel activity (biological process, GO:0044473)
- P22947 (Calciseptine): involved in, IDA PMID:38167790

venom-mediated perturbation of heart contraction (biological process, GO:0140342)
- P22947: involved in, IDA PMID:38167790

venom-mediated vasodilation (biological process, GO:0044551)
- P22947: involved in, IDA PMID:7474554

extracellular region (cellular component, GO:0005576)
- P0DKR6 (Mambalgin-1): located in, EXP PMID:23034652
- P00983 (Mambaquaretin-7): located in, EXP PMID:7309000
- P01396 (Alpha-elapitoxin-Dpp2a): located in, EXP PMID:5033401
- P25518 (Adrenergic toxin rho-elapitoxin-Dp1b): located in, EXP PMID:4029488
- P01414 (Toxin FS-2): located in, EXP PMID:880951
- P01416 (Short neurotoxin 1): located in, EXP PMID:5033401
- P25687 (Toxin MIT1): located in, EXP PMID:10567694
- P22947: located in, IDA PMID:1848702
- C0HLA6 (Mambaquaretin-3): located in, EXP PMID:35122240
- C0HJD7 (Alpha-elapitoxin-Dpp2d): located in, EXP PMID:24867092
- P00981 (Kunitz-type serine protease inhibitor homolog dendrotoxin K): located in, EXP PMID:8504088; located in, EXP PMID:857902
- P00984 (Kunitz-type serine protease inhibitor dendrotoxin E): located in, EXP PMID:668688
- P0DKS3 (Mambalgin-2): located in, EXP PMID:23034652
- P80494 (Muscarinic toxin alpha): located in, EXP PMID:8536706
- P80495 (Adrenergic toxin rho-elapitoxin-Dp1a): located in, EXP PMID:8154745; located in, EXP PMID:8536706

mitochondrial inner membrane (cellular component, GO:0005743)
- MT-CYB (Cytochrome b): located in, ISS

toxin activity (molecular function, GO:0090729)
- P22947: enables, IDA PMID:38167790
